Gene set: HP_ABNORMAL_MANDIBULAR_RAMUS_MORPHOLOGY
Species: Homo sapiens
Database: MSigDB 2026.2.Hs, Human Phenotype Ontology
Description: Abnormal mandibular ramus morphology. An abnormality of a mandibular ramus. []
Exact source: HP:3000003

Members (6):
- GNAI3 (G protein subunit alpha i3)
- HMX1 (H6 family homeobox 1)
- PLCB4 (phospholipase C beta 4)
- NFIX (nuclear factor I X)
- KCNJ2 (potassium inwardly rectifying channel subfamily J member 2)
- EDN1 (endothelin 1)
